# calpeptin

Organism: Homo sapiens
Source: DSigDB
Evidence: PubChem bioassay activity

Targets (4):
- TDP1 (tyrosyl-DNA phosphodiesterase 1): Potency 26.6086 uM; Potency 3.8152 uM; Potency 4.803 uM
- VDR (vitamin D receptor): Potency 35.4813 uM
- CYP3A4 (cytochrome P450 family 3 subfamily A member 4): Potency 15.8489 uM
- CYP2C19 (cytochrome P450 family 2 subfamily C member 19): Potency 10.0 uM
